Organism: Homo sapiens
Source: ChEA3 tissue library, endocrine glands
Content: genes co-expressed with the factor in samples of this tissue

Co-expressed genes (300):
RP11-55K22.2, NFE2, ACTBP1, GRAP2, MFSD2B, IPO8P1, ACTG1P21, PTGES3P3, TUBB1, LINC03040, HIGD1AP16, HNRNPA1P41, CR1L, RHAG, FRG1FP, GSKIP, RP11-402J6.3, HIGD1A, RHCE, RPL12P30, SERPINI1, CTD-2313D3.1, COPS8P2, ICAM4, FTLP15,
ELOBP1, CCRL2, CMAS, LST1, INKA1, EEF1A1P27, RPLP0P7, RP11-347H15.5, RP1-102E24.1, RP11-428F18.2, RP11-76H14.2, TRIM10, MEIKIN, TSPO2, SEMG2, MTCYBP22, CT45A6, CD46P1, RP11-47F1.1, SDCBPP3, TRBV5-1, RP11-363H12.1, GYPB, ARG1, BTNL2,
CIBAR1P1, RP11-42O15.2, GS1-542M4.3, EPB42, RP11-700F16.2, PDCL2, RAD17P1, AC136612.1, CLIC4P1, CA8, VN1R48P, H2BC19P, CTC-756D1.1, H1-12P, SLC25A38P1, BPGM, GPHA2, SPTA1, PDCD10, DMRTB1, ABCC13, SMIM45, AC004019.10, NOL4, SLC17A4,
H3C4, CISD2, SMIM5, LYL1, RP11-147K6.1, H2AZP3, AC005086.1, SMIM1, RP11-350E12.5, MPP1, DPM2, TMCC2, CRIP3, PPIAP31, CCDC174, ITGA2B, RP11-791G16.2, ANKRD55, PAX4, RP11-134E15.2, HBM, PHOSPHO1, EFCAB8, GYPA, SAXO6,
AC019129.1, ESX1, RPL7P24, RP11-270C12.3, RPS3AP25, RP11-64D22.1, NLRP7, GPR22, FGFR1OP2, SLC22A4, FTH1P20, TMCO5B, HMBS, RSU1, RSPH9, EAF2, TCP11L2, METTL27, ABCG2, RP11-1018J11.1, KLHL34, PIM1, UBBP5, CT47A12, DYDC2,
TMEM40, USP15, GIP, RP1-99E18.2, DPCD, TBCC, RPL30P4, AL031664.1, GYPE, NPM1P39, IBA57, ERICH3, ELAVL3, AHSP, NDUFB4P11, ZCWPW1, RP11-364B6.2, RPLP1P6, AIRE, IQCF1, CYP1A2, HOXB5, ASAH2, PSMD6, VCF2,
NKPD1, CRYGFP, CRYGEP, RPL35AP15, MYL12BP3, FXYD6P1, RP11-58H15.3, CCNYL2, RP11-208C17.4, SNRPGP3, RP4-620F22.3, TRGV6, RAP1BP3, RP11-467M13.2, RP11-680G24.1, CRYGD, BIN2P1, BPIFB3, RP11-347C12.8, OR14L1, RPL7P4, TRAV8-5, BRIX1P1, RP11-690C23.5, LINC02694,
ST6GALNAC1, GP9, RP11-320A16.1, PF4, LY6G6F, AC092155.1, CLEC1B, PPBP, BIN2P2, RAP1BP1, NAT8B, TREML1, RGS18, NPM1P25, RP11-690C23.3, RP11-139G7.1, PDLIM1P1, LYPLA1P3, GSTM2P1, RP11-142C4.5, PSMB7P1, SPDYE4, RP3-507I15.1, ERMAP, GP1BA,
ACTP1, ZNF746, OR8B5P, CLIC4P3, RP5-1055C14.6, ACTBP12, SLC35D3, PPBPP2, PLEK, RP11-122L4.2, CMTM5, AC074121.4, NHP2P2, GLYATL1P1, RP11-478H16.1, HMGN1P37, RAP1BP2, TREML4, RP11-707G14.8, RPL13AP25, PTCRA, LEFTY1, RP11-589F5.4, SEPSECS, MPIG6B,
PSMA6P2, RP11-632K21.3, PRUNE1P1, RPL30P15, CTD-2244C20.1, CAGE1, RP11-402P6.15, GP1BB, CTD-2345M20.2, SELP, RAP1B, RAB33A, FAM86GP, DYNC1LI1, RP11-747H12.5, AC004837.3, RP11-249L21.4, VWCE, RPL6P21, TRBV8-2, LY6G6D, TUBAL3, RP11-151G12.2, FECH, PF4V1,
SIRT7, ATP5PBP4, RP3-452M16.1, RP11-82H13.2, DAMA-236L13.19, SLC22A16, PROK2, VDAC1P5, ATP5PFP1, NCR3, CGB3, DDX6P2, RP11-133L14.2, AKR1C7P, PROS2P, CTD-2158P22.4, CTD-3092A11.1, RP11-452J6.2, ATP5PBP2, RSU1P1, ANKRD26P1, HOXB13, RP11-115D7.3, RANP7, CD40LG,
RP11-536C10.13, RPSAP42, AC097523.3, GFI1B, TRIM40, RPL12P6, DYNLT5, SEPHS2P1, MOB1B, CCNHP1, GABARAPL2, ERICH1, RP11-218E15.1, EIF3KP3, SLFN14, TRBV7-4, AC007040.11, RP11-561N12.1, RNF19A, UBE2V1P1, FAM182B, CDC42P2, RP5-1132H15.2, ZNF560, ZNF23

Transcription factor: GATA1 (GATA binding protein 1)
